Organism: Homo sapiens
Source: Harmonizome dataset HMDB Metabolites of Enzymes
Set type: metabolite
Association: protein-metabolite associations by manual literature curation
Measurement: association by literature curation

Genes (34):
APOA1 APOA4 APOA5 APOB APOC3 APOE CD36 CEL CES1 CETP CPT1A CPT1B CPT2 DGAT1 DGAT2 LIPA LIPC LIPE LIPF LIPG LPL MGLL MOGAT1 MOGAT2 MOGAT3
MTTP P4HB PLB1 PNLIP PNLIPRP1 PNLIPRP2 PNPLA3 PNPLA4 SLC27A1

Gene list: TG(18:2(9Z,12Z)/22:4(7Z,10Z,13Z,16Z)/20:5(5Z,8Z,11Z,14Z,17Z))
Link: http://www.hmdb.ca/metabolites/HMDB52722
